# phosphatidylinositol phosphate binding

Organism: Arabidopsis thaliana
Source: Gene Ontology annotations
Aspect: molecular function
Evidence codes: IDA direct assay

Binding to phosphatidylinositol phosphate.

Genes annotated directly (4):
- SYTA (synaptotagmin A): enables, IDA PMID:25792253
- AT5G63060 (Sec14p-like phosphatidylinositol transfer family protein): enables, IDA PMID:32245810
- D6PK (D6 protein kinase): enables, IDA PMID:27251533
- MAP18 (microtubule-associated protein 18): enables, IDA PMID:23445487

Further genes annotated to more specific terms (63):
ROF1, AT5G04920, AT4G02650, AtATG18a, EXO70G2, EXO70B2, ATG18C, PH1, AT1G05020, EDR2, AT5G10410, ATG18D, AT1G14686, AT4G32285, EXO70H1, AT4G34660, AT1G68110, AT4G25940, AT2G01060, PLDBETA1, PDV1, EXO70G1, AT1G33340, AT5G35200, ATX1,
AT2G25430, PDV2, G18E, EXO70H2, EXO70D3, EXO70A1, AT1G25240, EXO70C2, PLDGAMMA1, EXO70H5, ATG18B, EXO70A2, ATPI4K ALPHA, EXO70H8, EXO70F1, AT2G01600, ATG2, SEC3B, EXO70H7, EXO70B1, AT1G03050, EXO70H6, EXO70E2, AT5G57200, AT2G01920,
AT4G40080, EXO70A3, EXO70D2, EXO70H4, EXO70H3, AT5G65370, SEC3A, AT1G14910, EXO70C1, EXO70D1, EXO70E1, PLDALPHA1, PCAP1

Identifier: GO:1901981
Parent terms: is a phospholipid binding
Child terms with annotated genes: phosphatidylinositol-4,5-bisphosphate binding (50); phosphatidylinositol-3,4,5-trisphosphate binding (3); phosphatidylinositol-5-phosphate binding (2); phosphatidylinositol-3-phosphate binding (11); phosphatidylinositol-4-phosphate binding (6); phosphatidylinositol-3,5-bisphosphate binding (8)
